Gene set: PMC3430588-1477-3155-10-16-S8.pdf-6-TBX15 TBX15
Species: Homo sapiens
Database: Enrichr library Rummagene transcription factors
Study: PMC3430588
Set type: gene sets mined from supplementary tables of open-access papers
Resource: https://rummagene.com/

Genes (23):
- USP38 (ubiquitin specific peptidase 38)
- TMEM181 (transmembrane protein 181)
- PMCHL2 (pro-melanin concentrating hormone like 2 (pseudogene))
- RECQL (RecQ like helicase)
- ACAA2 (acetyl-CoA acyltransferase 2)
- ABCD4 (ATP binding cassette subfamily D member 4)
- TLCD4 (TLC domain containing 4)
- EIF1B (eukaryotic translation initiation factor 1B)
- PMCH (pro-melanin concentrating hormone)
- DEPP1 (DEPP autophagy regulator 1)
- DHX40 (DEAH-box helicase 40)
- SAMHD1 (SAM and HD domain containing deoxynucleoside triphosphate triphosphohydrolase 1)
- SKIDA1 (SKI/DACH domain containing 1)
- USP11 (ubiquitin specific peptidase 11)
- INTS2 (integrator complex subunit 2)
- ZNF880 (zinc finger protein 880)
- PMCHL1 (pro-melanin concentrating hormone like 1 (pseudogene))
- RNF214 (ring finger protein 214)
- ZFP36L2 (ZFP36 like 2 zinc finger CCCH-type)
- CRYAA (crystallin alpha A)
- ATG14 (autophagy related 14)
- MICAL2 (microtubule associated monooxygenase, calponin and LIM domain containing 2)
- SVIP (small VCP interacting protein)
